GO term: MIB complex
Species: Schizosaccharomyces pombe
Database: Gene Ontology annotations
Description: A mitochondrial intermembrane space bridging complex consisting of components of the MICOS complex in the inner mitochondrial membrane, the SAM complex in the outer membrane, a conserved DNAJ protein (human DNAJC11) and Metaxin 1.
Identifier: GO:0140275
Synonyms: mitochondrial intermembrane space bridging complex; mitofilin complex
Parent terms: is a inner mitochondrial membrane protein complex
Aspect: cellular component
Evidence codes: ISS sequence or structural similarity

Genes annotated directly (1):
- mib1 (DNAJC11 family protein): part of, ISS
